Hydrochoerus hydrochaeris: curated Gene Ontology annotations
Source: UniProt-GOA
Evidence codes: ISS sequence or structural similarity

extracellular exosome (cellular component, GO:0070062)
- APOE (Apolipoprotein E): located in, ISS

extracellular region (cellular component, GO:0005576)
- APOE: located in, ISS

extracellular vesicle (cellular component, GO:1903561)
- APOE: located in, ISS

multivesicular body, internal vesicle (cellular component, GO:0097487)
- APOE: located in, ISS

melanosome organization (biological process, GO:0032438)
- APOE: involved in, ISS
